microRNA set: MAPKAP1
Species: Homo sapiens
Database: miEAA, NPInter mature

microRNAs (74):
hsa-miR-103a-2-5p, hsa-miR-105-3p, hsa-miR-1236-3p, hsa-miR-1252-5p, hsa-miR-1256, hsa-miR-1271-3p, hsa-miR-1276, hsa-miR-1282, hsa-miR-1288-3p, hsa-miR-129-2-3p, hsa-miR-1323, hsa-miR-134-5p, hsa-miR-147a, hsa-miR-153-3p, hsa-miR-182-3p, hsa-miR-199a-5p, hsa-miR-199b-5p, hsa-miR-19a-3p, hsa-miR-19b-1-5p, hsa-miR-203a-3p, hsa-miR-208a-3p, hsa-miR-208b-3p, hsa-miR-211-3p, hsa-miR-2115-3p, hsa-miR-224-3p,
hsa-miR-296-3p, hsa-miR-301b-3p, hsa-miR-302b-3p, hsa-miR-302d-3p, hsa-miR-30b-3p, hsa-miR-30c-1-3p, hsa-miR-3116, hsa-miR-3118, hsa-miR-3126-3p, hsa-miR-3131, hsa-miR-3139, hsa-miR-3148, hsa-miR-3177-3p, hsa-miR-329-3p, hsa-miR-34a-3p, hsa-miR-362-3p, hsa-miR-371a-3p, hsa-miR-383-5p, hsa-miR-4265, hsa-miR-4296, hsa-miR-4322, hsa-miR-484, hsa-miR-485-3p, hsa-miR-486-3p, hsa-miR-493-3p,
hsa-miR-499a-3p, hsa-miR-512-3p, hsa-miR-513a-3p, hsa-miR-518a-3p, hsa-miR-520b-3p, hsa-miR-520c-3p, hsa-miR-522-3p, hsa-miR-524-3p, hsa-miR-527, hsa-miR-539-5p, hsa-miR-548a-3p, hsa-miR-548e-3p, hsa-miR-548f-3p, hsa-miR-564, hsa-miR-583, hsa-miR-593-3p, hsa-miR-611, hsa-miR-641, hsa-miR-658, hsa-miR-7-1-3p, hsa-miR-7-2-3p, hsa-miR-760, hsa-miR-875-3p, hsa-miR-96-5p
